Organism: Saccharomyces cerevisiae S288C
Source: Alliance of Genome Resources disease annotations
Evidence codes: IEA electronic annotation

Associated genes (1):
- PRP4 (U4/U6-U5 snRNP complex subunit PRP4): implicated via orthology, IEA based on PRPF4 (Hsa)

Disease: retinitis pigmentosa 70
A retinitis pigmentosa that has material basis in mutation in the PRPF4 gene on chromosome 9q32.
Identifier: DOID:0110392
Synonyms: PRPF4-related condition; RP70
Parent terms: is a autosomal dominant disease; is a retinitis pigmentosa
